kif
Homo sapiens, Harmonizome dataset GeneRIF Biological Term Annotations

Set type: biological term
Association: gene-biological term associations from literature-supported statements describing functions of genes
Measurement: association by literature curation

Genes (9):
- ACTR1B (actin related protein 1B)
- CKAP5 (cytoskeleton associated protein 5)
- KIF11 (kinesin family member 11)
- KIF1C (kinesin family member 1C)
- KIF2A (kinesin family member 2A)
- KRT18 (keratin 18)
- TNKS (tankyrase)
- TRIOBP (TRIO and F-actin binding protein)
- TUBA1B (tubulin alpha 1b)
